Organism: Homo sapiens
Source: Human Phenotype Ontology gene annotations

Genes with this phenotype in their diseases (7):
- BMPR1B (bone morphogenetic protein receptor type 1B): brachydactyly type A2 (OMIM:112600)
- BMP2 (bone morphogenetic protein 2): brachydactyly type A2 (OMIM:112600)
- GDF5 (growth differentiation factor 5): brachydactyly type A2 (OMIM:112600)
- IHH (Indian hedgehog signaling molecule): brachydactyly type A1 (OMIM:112500)
- FLNA (filamin A): otopalatodigital syndrome type 2 (OMIM:304120)
- CANT1 (calcium activated nucleotidase 1): Desbuquois dysplasia 1 (OMIM:251450, 6/7)
- TGDS (TDP-glucose 4,6-dehydratase): Pierre-Robin sequence-Manzke dysostosis-clinodactyly of the index finger syndrome (ORPHA:1388, occasional)

Phenotype: Radial deviation of the 2nd finger
Displacement of the 2nd finger towards the radial side.
Identifier: HP:0009467
Synonyms: Radially deviated index finger
Parent terms: is a Radial deviation of finger; is a Deviation of the 2nd finger
